Gene set: ZNF23 human tf ARCHS4 coexpression
Species: Homo sapiens
Database: Enrichr library ARCHS4 TFs Coexp
Set type: genes whose expression correlates most with the named gene across public RNA-seq samples
Resource: http://amp.pharm.mssm.edu/archs4

Genes (299):
ARMC9, MPV17, CCT6A3P, CDK8, RPS15AP36, OR7A17, RP11-624J6.2, TADA3, SEC14L4, UTP15, STK17A, SLX4IP, GFOD2, IPO5, TMEM50A, MOB4, GIMAP2, RIN1, F2RL3, C1orf21, MRPL22, RILPL1, CHCHD5, CDKL1, RUFY2,
SNRNP35, TRIOBP, SEPTIN12, ZNF773, COPA, RSRC1, RPA2, SLC41A2, RP11-465N4.2, BRMS1, URI1, SRP19, ZNF20, C15orf61, ZNF595, NFE2L3P1, MARVELD3, RAB2B, CBX6, WDR81, PTPN7, CEP78, RPL23AP95, TRIM7, NEIL1,
TMPRSS11BNL, RASSF7, RAP1B, CFAP299, AC068522.4, PYHIN1, SLC50A1, CHFR, RPL5P9, FBXO44, RASGRP4, ATXN7, AK7, P2RX4, RNFT2, SPIN2A, CRYBG1, GLIPR1L2, P3H4, TIMM10B, SERF1B, CRYZL1, SEPHS2, CCDC38, GDAP2,
CEP20, SIGMAR1, RTKN, RRP36, BCL7B, RGS3, CRIPT, SRSF8, OPRM1, LSM7, GAGE1, TOMM7, TMEM266, C4BPB, CNIH4, SWT1, RXRB, WEE1, IFITM2, APOBEC3D, TIMM23, CD247, ATAD5, TSPAN10, PNMA8A,
HLCS, AEBP2, FBXO36, RPS4XP22, RP11-849H4.2, ASB18, RPS12P21, TOGARAM2, MYL12B, ARHGEF15, IQCN, RPL10AP6, ASB6, LCOR, SIRT2, SPIN2B, RAB3D, NSUN5P2, CCDC32, AC016739.2, SCLY, PLA2G4C, UBBP4, S1PR5, CCDC57,
AC091493.1, EEF1AKMT3, LILRB5, INO80E, ZNF90, CTD-3035D6.1, VEZF1, AC005281.1, RAB40B, OXLD1, RBM26, UBXN11, PCCA, AC006386.1, COMMD10, UBN1, B4GALT3, PCDHB1, GPAA1, CEP68, CYB5R3, IKZF1, CXXC4, ZNF611, ZNF793,
GEMIN8P4, WDR90, TBC1D30, CRCP, IL12RB1, STK38, HMOX2, SELENOP, DMAC2L, RETREG3, EARS2, BIN2, NEK9, AC113404.1, DYNLT3, RP11-318G8.2, ATP5F1AP2, CCT6A2P, FNTA, CLPX, PHRF1, RP11-515E23.1, SCNN1A, RPP14, BLOC1S6,
LHFPL5, IMP3, PLPP2, TIMM17B, L3MBTL2, TMUB2, CCDC69, AC010547.9, CTD-2026D20.3, RAE1, ZC3H8, DUSP28, CLVS1, MRPS9, RP11-15G8.1, MRPS15, TMEM175, RPS7P10, ZNF688, TPH1, CEP192, SLFN5, AC138517.4, JTB, KIAA1671,
FOXRED1, PDZD7, TRBV19, RP11-44M6.3, RBFA, SBF2, CCDC85B, RAD9A, AKAP10, TOR1A, RP11-804M7.1, HNRNPA1P29, HAP1, HIF1AN, PRELID1, MRPL51, PTP4A2P1, CHST5, SNRPD3, LY6G5C, YTHDC2, TVP23C, CD3G, RELA, GJC1,
EPHA10, PARVB, NICN1, HOXB4, EIF3J, RCOR3, PLCL1, TMEM44, SNAP29, RP11-111M22.2, HMGN3, CATSPERG, BMP5, WDR13, PXYLP1, TUBA4A, PTCHD1, ENO4, ZNF546, SPATA17, SHISA5, EXOC4, AC012005.1, TIPE1, CCDC107,
PNO1, PDE11A, GTF2IRD2, ITGB1BP1, AC000367.1, E2F2, LCMT1, JAGN1, RPS6KB2, RP11-448G4.2, RNF125, C18orf32, COQ10B, CCDC198, CD160, ZNF28, SPN, MDN1, SELENOT, PTGER4, OSBPL1A, CCDC127, LCN12, FN3K, POLR2L,
PER2, POLD3, RP5-1132H15.3, MTCO1P25, ARHGAP25, NACA4P, FKBP2, DOCK10, DNAAF6, LONP2, NDUFB4, BCDIN3D, S1PR1, ERO1B, GLMP, NEMP2, EEF1GP1, ZNF726, SSH1, XRCC3, IRF2BPL, RP11-983G14.3, SAR1B, KBTBD6
